Organism: Drosophila melanogaster
Source: FlyBase phenotype annotations (phenotypic class, or the anatomical structure affected)
Aspect: phenotypic class

Genes whose perturbation gives this phenotype (17):
- ari-1 (ariadne 1): ari-1<unspecified> (recessive) PMID:10880484
- ben (bendless): ben<1> (recessive) PMID:6699687
- Cf2 (Chorion factor 2): Cf2<KG08941> PMID:18448314; Cf2<KG05342> PMID:18448314
- CG32121 (uncharacterized protein): tono<2> PMID:39163855
- cv (crossveinless): cv<43> (partially, recessive) PMID:19244280
- hypoC (hypoactive C): hypoC<1>
- hypoE (hypoactive E): hypoE<1>
- Mhc (Myosin heavy chain): Mhc<+t24.1> PMID:20371321; Mhc<10> PMID:20371321; Mhc<DA2B> PMID:32799913; 2 more
- nAChRalpha7 (nicotinic Acetylcholine Receptor alpha7): nAChRα7<1> (dominant) PMID:16494528
- park (parkin): park<Δ21> PMID:15073152
- Pink1 (PTEN-induced putative kinase 1): Pink1<B9> PMID:25565208; Pink1<B9> PMID:35038358
- shakA (shaking A): shakA<1> (heat sensitive)
- Smn (survival motor neuron): Smn<E33> PMID:17353360; Smn<E2> PMID:17353360
- stnA (stoned A): stnA<1> PMID:3104567; stnA<6> PMID:6418384; stnA<15> PMID:3104567
- tin (tinman): tin<mDPE-F3> PMID:38958007; tin<mDPE-M6> PMID:38958007
- up (upheld): up<2> PMID:410901; up<1> PMID:410901; up<int-1> (recessive); 1 more
- wupA (wings up A): wupA<hdp-2> PMID:11359941; wupA<hdp-2> (recessive) PMID:410901

Further genes annotated to more specific terms (9):
CG10948, FoxP, sxc, Syn, TBPH, TpnC4, TpnC41C, trsn, unc-4

Phenotype: abnormal jumping
Phenotype that is a reduced ability to jump or a reduced jump response. This may be due to neurological or muscular defects.
Identifier: FBcv:0000415
Synonyms: jumping defective
Parent terms: is a abnormal behavior
Child terms with annotated genes: jumpless (2); abnormal jump response (9)
